Childhood Lymphoma
Homo sapiens, DisGeNET, all sources

UMLS: C1332979
Class: Neoplastic Process

Score 0.1 to 0.3 (52):
AKT1, ALK, FAS, ARR3, CCND1, BCL2, BCL6, BMI1, BTK, CASR, CD19, MS4A1, TNFRSF8, CD40LG, CDKN2A, CXADR, EZH2, IGH, IL2, IL4, IL6, IL10, MME, MYC, MYD88,
NCAM1, NPM1, ABCB1, PIK3CA, PIK3CB, PIK3CD, PIK3CG, PRKAR1A, MAPK1, SPG7, STAT3, TRBV20OR9-2, TNF, TP53, BCL10, PDLIM7, NR1I3, TRIM13, MALT1, TBC1D9, SMUG1, CD274, RTEL1, KRT20, AICDA,
MIR155, CXADRP1

Score below 0.1, mostly text-mined (1119):
ATM, CD40, IFNG, PRMT5, IGHV3-69-1, LOC102723407, CDK4, PDCD1, TCL1A, COMMD3-BMI1, LOC102724971, CD44, CSF3, IL15, MCL1, MSH2, PRL, PTEN, TCL1B, TNFSF13B, FOXP1, BIRC3, BCR, CASP3, CD27,
CD28, CD34, CDKN1B, EPHB2, IL2RA, JAK2, MTHFR, PRKN, PTPRC, TIAM1, CXCR4, IGHV3OR16-7, MUL1, CBLL2, BRCA2, CSF2, GBA1, HIF1A, HSP90AA1, IGF1, IL3RA, IRF4, ISG20, LGALS1, SH2D1A,
MDM2, MLH1, KMT2A, MMP9, NPR2, PAX5, STAT5B, TGFB1, VEGFA, BCL2L11, HPSE, CARD11, H3P10, ABL1, PRDM1, BRCA1, CASP2, CD80, CD38, CD47, CD79B, CDKN1A, CDKN2B, CSF1R, CTNNB1,
DDIT3, MTOR, TNFRSF9, IL18, MET, NFKB1, NFKB2, NOTCH1, PTGS2, PTPN6, REL, CXCL12, SOAT1, SOX11, STAT5A, TP73, NR0B2, HDAC9, HDAC6, RASGRP1, ARHGAP24, MAGT1, PWWP3A, MIR21, ACTB,
ADA, FASLG, BCL2L1, BRAF, CASP8, TNFSF8, CD48, CD70, CD74, CDK2, CDKN2C, CFL1, CHEK1, CCR5, CRK, MAPK14, CTLA4, DNMT3A, ATN1, EGFR, EGR1, EPHA7, ESR1, FCGR3A, FGFR1,
GLB1, GSTP1, MSH6, GZMB, H2AX, HLA-A, IL1A, IL1B, ITGAM, ITGB2, JAK3, JUN, LAIR1, MGMT, ABCC1, MTR, MUC1, NME1, NOS2, MAPK3, MAP2K1, PTPN2, RAC1, RAG2, TNFAIP3,
TRAF1, TRAF3, TYK2, UBE2I, UCHL1, XRCC1, AIMP2, MAFK, KMT2D, CDR3, TRRAP, TNFSF10, PER2, GRAP2, EEF1E1, ABCB6, ZNF197, CIB1, AHSA1, SUB1, PHB2, KLRK1, SIRT1, TNFRSF13B, RNF19A,
POLDIP2, IL21R, ATRAID, TET2, LAMTOR1, MYDGF, DCLRE1C, TNFRSF13C, TPPP2, NCR3LG1, LOC390714, LINC01194, MIR17HG, KLRC4-KLRK1, H3P12, LOC105379528, NAT1, NAT2, ABO, ACVRL1, AFP, AHR, AMH, ANPEP, APAF1,
XIAP, APOE, ATR, B2M, BAK1, BAX, BCL2A1, TNFRSF17, BSG, SERPING1, RUNX1, CCND2, CCND3, CD1D, CD14, CD22, CD33, CD79A, CDK1, CDKN2D, CKS1B, CREB1, CREBBP, DCC, RCAN1,
EGF, EIF4EBP1, ENO2, EP300, ERCC2, ERCC5, ESR2, ETS1, F9, FCGR3B, FOXO1, FLT4, FN1, FOS, FOSB, GRN, GSTT1, TLX1, HSPA5, HTC2, IDH2, IL1R1, IL1RN, IL7, IL9,
IL13, INPP5D, IRF5, ITK, JUNB, JUND, KIR3DL1, KIT, KRAS, LAG3, LAMC2, RPSA, STMN1, LBR, LGALS7, CD99, CXCL9, MT-CO2, MYCN, NBN, NEDD8, NOS1, NOTCH2, ROR1, ODC1,
SERPINA5, PDGFRB, PIM1, PON1, POU2AF1, PPARG, PRF1, PTPN1, PTPN11, RAG1, RASGRF1, REG1A, RET, S100A9, CCL4, CCL5, CX3CL1, SELE, SKP2, SLC2A1, SLPI, SNAP25, SNCA, SOD2, SOS1,
STAT1, STAT4, STAT6, SYK, MAP3K7, THBS1, TLE1, TLR1, TPM3, HSP90B1, TRAF6, UCN, UCP1, KDM6A, VCAM1, XPA, ZAP70, ZFP36, ZBTB17, TNFSF11, DYNLL1, TNFSF13, TNFRSF14, TNFRSF6B, TNFRSF10A,
PIAS2, MTA1, SLC16A4, SLC16A3, PPIG, CARTPT, HERPUD1, DLEC1, CDK2AP2, DLC1, CLEC10A, CXCL13, IL24, RPP14, NINL, STAB1, PHLPP1, BRD4, GNL3, HPGDS, LAMTOR2, SETD2, ERVW-1, FOXP3, TLR7,
IL23A, SF3B6, MAP3K20, BCL11A, IL17D, TLR9, AHI1, BCOR, LXN, PLSCR4, RHOJ, APOBEC3G, BCL11B, MARCKSL1, WLS, ASRGL1, PARP9, SYVN1, BMF, DNER, NLRP3, SLCO6A1, CKS1BP7, TXLNA, IL27,
RICTOR, STING1, GSTK1, MIR203A, LGALS7B, HOTAIR, MTCO2P12, ERVK-32, H3P13, H3P8, ACOX1, ADM, JAG1, AKT2, ALOX12, ALOX15, ALPI, ALPP, AMELX, ANXA1, ANXA2, ANXA5, APC, AIRE, APEX1,
AQP3, AR, RHOA, RHOH, ARRB1, ARRB2, STS, ASS1, AXL, BAD, BGN, BLM, BMP4, BMP6, BTG1, BUB1, BUB1B, C1QBP, FMNL1, CA12, DDR1, CALM1, CALM2, CALM3, CALR,
CAMLG, CAPN1, CASP1, CASP5, CASP9, CASP10, CAT, RUNX2, CBFA2T3, RUNX3, KRIT1, CD3G, CD247, CD37, CD59, CD68, CDC25A, CDC25B, CDC42, CDH1, CDK6, CDK7, CDK9, CEBPA, CEL,
CETP, CHD1, CHGA, CLU, CLTA, CLTC, CMA1, CCR6, CCR7, COMT, COX8A, CPOX, CR2, ATF2, CRP, CSF1, CSNK2A1, CSNK2A2, CTAG1B, CTPS1, CUX1, CX3CR1, CYP1A1, CYP2B6, CYP17A1,
CD55, DAPK1, DCK, ACE, GADD45A, DDX6, DES, NQO1, DLX5, DNASE1, DYNC1H1, DNMT3B, DNTT, ARID3A, E2F1, EGR3, EIF1AX, EIF4A1, EIF4A2, EIF4G2, ELANE, ELF4, ENG, EPAS1, EPHA4,
EPHX1, ERBB2, ERG, ETV5, ETV6, EWSR1, F8, F10, PTK2B, FBN1, FCER2, FCGR2A, FES, FGF6, FGFR3, FH, FKBP1A, FKBP1AP1, FKBP1AP2, FKBP1AP3, FKBP1AP4, FLNB, FLT3, FMOD, G6PD,
XRCC6, GAS6, GCG, GDNF, GEM, GFI1, GH1, GH2, GJB2, GNA12, GOT2, GPI, CXCR3, GPR34, GPX1, GRB2, GRIA3, NR3C1, GRM3, GSK3A, GSK3B, GSTM1, GUCY2D, HBB, HBZ,
HDAC2, HEXA, HFE, HGF, HLA-B, HLA-C, HLA-DRB1, HLA-G, HMBS, HMGB1, HMGB2, HMMR, NR4A1, TLX2, HPR, HRAS, HSF1, HSPA1A, HSPA1B, HSPA1L, HSPA2, HTR1A, IAPP, ICAM1, ICAM3,
IDH1, IFI27, IFNA1, IFNA13, IGKV@, IGL, IKBKB, IL2RG, IL5, CXCL8, IL9R, IL10RA, IL12RB1, IL17A, CXCL10, INSM1, IRAK1, IRF1, IRF7, IRS1, ISL1, ITGA4, ITGAX, EIF6, JAK1,
KIR2DL4, KIR2DS1, KIR3DL2, KLRC1, KLRD1, LCK, LGALS3, LMNA, LRP1, LTB, LUM, LYL1, LYN, MAD2L1, SMAD1, SMAD2, SMAD5, MAOA, MBL2, CD46, MDM4, MECP2, MEFV, MIP, MKI67,
FOXO4, MPL, MPO, MRC1, MSH3, MST1R, MTAP, MTX1, MVD, MXI1, NDUFAB1, NF1, NFATC1, NFKBIA, NGF, CNOT2, NOTCH3, PNP, NPC1, NSF, NT5E, NTRK1, OAS3, ODF1, OPRK1,
P2RX7, PAEP, PRDX1, PCNA, PDCD2, PDE4A, PDGFRA, SERPINF1, PFDN5, PGF, SERPINA1, PKNOX1, PLK1, PLXNA2, PML, POMC, POU2F2, POU5F1, PPIA, PPID, PPP1R3A, PREP, PRKCB, MAPK8, PRLR,
RELN, PRTN3, PSMB6, PSMB9, PSMD2, PSMD9, PTGDR, PTGDS, PTK2, PTK7, PTPN13, PTPRA, RAD23B, RAD51B, RAF1, RARA, RB1, RBL2, RBP1, RFC1, RGS1, RGS13, RIT1, RNASE3, RNF2,
BRD2, ABCE1, RORB, RPE65, RPL22, RRBP1, S100A4, S100A8, SAI1, SATB1, CCL2, CCL3, CCL17, CCL19, CCL20, SEL1L, SET, SHBG, SHH, PMEL, SLAMF1, SLC2A3, SLC7A4, SLC16A1, SLC19A1,
SLC22A2, SMARCA1, SMARCA4, SNRPN, SPIB, SPN, SPP1, SRI, TRIM21, SSB, SST, SSX2, ST14, STAT2, SULT1E1, STK4, STXBP2, TAL1, CNTN2, ZEB1, TCP1, TRB, TRG, TRGC1, TERF1,
TFAM, TFRC, TGFA, TGFBR1, THOP1, TIMP1, TIMP2, TJP1, TK1, TLE2, TLE3, TLE4, TLR3, TNFRSF1B, TP53BP2, NR2C2, TSG101, TTR, TWIST1, TNFRSF4, TYMS, TYRO3, UBE2B, SLC35A2, UGT1A,
UCK2, UVRAG, VCP, VIP, VWF, WAS, WIPF1, WEE1, WNT5A, XBP1, XBP1P1, XPO1, XRCC3, YY1, ZFX, ZMYM2, BTG2, PAX8, RAB7A, EPM2A, KAT6A, NR4A3, SLC7A5, COIL, H4C9,
H4C1, H4C4, H4C6, H4C12, H4C11, H4C3, H4C8, H4C2, H4C5, H4C13, H4C14, MAD1L1, GPR65, RAE1, CNTNAP1, DGKZ, USO1, TP63, BECN1, HYAL2, ADAM19, TNFSF14, TNFRSF18, TNFRSF10C, TNFRSF10B,
INPP4B, CES2, NRP1, CFLAR, CCN4, NR1I2, SGCE, SOCS3, PKD2L1, PRC1, SMC3, IL33R, AURKB, KLF4, COX5A, RECQL4, LPXN, NCR1, ITM2B, PTGES, CDC42BPB, APOBEC3B, NFE2L3, SART3, HDAC4,
MTSS1, SPATA2, TELO2, KIF14, HS3ST2, MVP, PIGK, CD96, SPRY2, TFG, KLF2, CFDP1, RBM14, NXF1, ZNRD2, P3H3, ANP32B, MRPL28, GNLY, CD226, DCTN6, GNA13, PLK4, HSPH1, FRS2,
ADAM28, HCST, CKAP4, COPS5, SLC27A5, ATF7, PIM2, CORO1A, RASSF1, PTGDR2, DCTN3, CHP1, TREX1, STK38, TPX2, SETX, SPART, RCOR1, ATMIN, SMCHD1, DICER1, MLYCD, NOMO1, ISCU, CBX7,
PRAME, SEC14L2, CD2AP, PPP1R15A, SH3BP4, RAD54B, NOCT, PART1, IBTK, PTPN22, TINF2, MYCBP, HSPB8, SND1, EIF3K, TMEM97, MCAT, IGHV3-41, IGHJ5, DLL1, IGKV3-20, IGKV3-15, MCTS1, NXT1, PYCARD,
UHRF1, BLNK, SENP1, ICOS, LRP12, SMARCAL1, IL22, GEMIN4, IGK, F11R, TMED7, NDUFA13, LEF1, PLEKHO1, ZBTB7A, UBR5, TRPV2, ISYNA1, ETV7, NT5DC3, HDAC7, GDE1, WWOX, ADA2, RIPK4,
POLE3, PIMREG, DDX4, LY6K, PGPEP1, CASZ1, PINX1, TMEM176A, IL17RB, ENOSF1, ATF7IP, CCAR1, DHX32, ALLC, USE1, PBK, GKN1, DIABLO, SPHK2, SMYD2, UTP3, TIGAR, AHRR, ZNF608, HACE1,
WDR48, CXCL16, TP53INP2, CREBZF, IL21, PLEKHA2, BACH2, CPAT1, GAS5, ERVK-6, IL25, RTN4R, VTCN1, RTL10, CCDC51, TBL1XR1, PALB2, E2F8, MYH14, CAMKMT, NANOG, MAP3K19, RNF34, ULBP1, PDCD1LG2,
SGPP1, VOPP1, FIP1L1, FCRL5, FCRL4, DOHH, CDCA7, MIXL1, ABRAXAS1, ASCC2, SETD3, HVCN1, RNASE7, GLIS2, KDM2B, INSM2, HAVCR2, ADGRG7, HSH2D, DIXDC1, DPP9, CCDC34, DERL3, MTG1, FOXP2,
CMTM1, DBA2, TIRAP, H4C16, KRT222, RBM45, PASD1, CACUL1, RC3H1, BTLA, TMTC3, DDX53, CLEC4C, MLKL, ACSF3, CRTC2, KLHDC8B, TRIM65, UNC13D, LNX2, CTAG1A, TTC41P, NUTM1, GCSAM, NCR3,
NEAT1, KCNRG, CYP4V2, SERPINA9, CLEC4D, RAB7B, ZC3H12D, ABCB5, SLC35B2, TICAM2, ASPG, MALAT1, UOX, MIR10B, MIR124-1, MIR125A, MIR139, MIR142, MIR143, MIR150, MIR152, MIR15B, MIR17, MIR18A, MIR187,
MIR197, MIR200B, MIR205, MIR210, MIR221, MIR222, MIR223, MIR31, MIR320A, MIR34A, MIR34B, MIR93, TARP, MIR376A1, H4C15, POU5F1P3, POU5F1P4, LINC00273, SCFV, ANXA8, NCF1, RUMY2, MIR633, SSX2B, ANXA8L1,
CCR2, RUMY1, KIR2DS2, MEF2B, TMED7-TICAM2, MIR711, INAFM2, RBM14-RBM4, ERVK-20, ERVK-18, MSE, ROR1-AS1, MIR7977, TP53COR1, LOC110806263, LINC02605, H3P9, H3P23, H3P11
